Organism: Homo sapiens
Source: ChEA3, Enrichr query co-occurrence library
Content: the 300 genes that most often appear with the factor in gene lists submitted for enrichment analysis

Co-occurring genes (298):
PXDN, DPYSL2, LRIG1, EGR1, BHLHE40, SERPINB8, CACNA1A, FOS, AURKB, NCOA3, PTP4A3, DUSP6, THBS1, LPAR1, PLPPR3, CPE, DCLK1, MLF2, NTRK2, FZD9, CADM1, IRS2, DLEC1, PKN1, KCNMA1,
ENC1, DUSP4, CDH2, HOOK1, CEMIP, PRNP, IGFBP5, METAP2, SOX4, CXCL10, ID2, KIF5C, CHD6, CYFIP2, CDKN1A, FGFR2, HOOK2, CELSR1, KIF1A, KIT, GPM6B, ADCY1, SERPINE2, COL5A1, JUN,
HTRA1, MEF2C, CCN2, EGR2, CXXC1, COL1A1, DDR2, DDIT4, DPYSL3, IGFBP3, PCDH9, SGK1, ENPP2, MAP1B, TIMP3, PTN, ALCAM, ITM2C, PLPP3, FN1, DUSP12, ANK3, NRCAM, TIMP2, CHEK2,
EFNB2, TSPAN7, SORBS2, HHAT, PCDHB16, EPAS1, PBX1, MEST, CDH11, ATF3, CCND1, PTGS2, CAMK2N1, BASP1, CYP1B1, SMAD3, SOCS2, SMIM29, TGFB2, ITGB8, LEF1, PTPRZ1, NAV2, PLK2, LIMCH1,
CD44, MRTFA, RTN1, EPHA4, MEIS2, MYLK, ATP1B1, KLF4, NCAM1, RGS2, SULF2, ADM, GDF15, BCL2, MYC, NFIB, SPOCK1, FANCA, PMEPA1, NCALD, CCN1, VCAN, ALDH1A3, SLC7A11, ADGRG1,
KALRN, AKAP12, TENM4, PTPRF, SEMA3C, PSD3, EFEMP1, ARL4C, RND3, GNAO1, NDRG4, RORA, TNC, CXCL12, PRSS23, SEMA5A, TRIM2, DDAH1, TNS3, SLC1A3, GAS7, GLI2, SLC1A2, NUAK1, CCL2,
IER3, SULF1, AFF3, ETV1, TRIB2, ANK2, PDE4B, CNTN1, EGFR, NFIA, PLAT, SORL1, ADAMTS1, CTNND2, NELL2, PDPK1, SOX5, ID3, SERPINE1, COL4A1, PLCB1, CKB, GPNMB, PCDH7, NR2F2,
MMP2, TCF7L2, TOX, FGFR1, PHLDA1, NR2F1, FHOD3, EPHB2, EMP1, MYO10, EGR3, TGFBI, SYT1, TMTC1, CLU, NREP, ANK1, LPL, FLRT2, EDNRB, MATN2, OLFM1, PODXL, EDN1, SLIT2,
APP, RCAN2, SEMA6D, PPP2R2C, MAFB, VIM, IGF1R, ABAT, NRP1, SOX9, NBEA, TPM1, MYH10, ROBO1, GPRC5B, CTDSP2, ABCA1, CHST11, SOX11, MME, FAT1, COL12A1, PTPRD, CADPS2, ETS1,
KCTD12, SELENOP, MAF, GJA1, SNAP25, LGALS12, NDRG1, INHBA, FADS1, CCND2, GRB10, RAI14, CEBPD, UCHL1, SRGAP3, SYT11, NEDD4L, AUTS2, MICAL2, CHN1, FBN1, ID4, PTPRN2, CELF2, MGLL,
COL4A2, STC2, NPPC, SFRP1, FHL2, FXYD6, GATD3, CXCR4, SYTL2, EEF1A2, SORT1, NR4A2, TNIK, NPRL3, IGFBP2, NPTX2, NRG1, ARID5B, PLA2G4A, MN1, NR4A3, CNTNAP2, BCL11A, TUBB2B, FST,
DKK3, RGS4, NFIX, GLI3, STXBP1, MARCKSL1, WNT5A, STMN1, RAP1GAP2, TSC22D1, DUSP5, PDGFC, PLXNA1, TRIB3, CDK6, NEDD9, CTTNBP2, APOE, GPM6A, NMNAT2, ZBTB16, CORO2B, UNC5B

Transcription factor: ARNT2 (aryl hydrocarbon receptor nuclear translocator 2)
